Organism: Homo sapiens
Source: MSigDB 2026.2.Hs, GO biological process

Members (228):
AGER, AP1G1, ARG1, ARL8B, ARRB2, AZGP1, AZU1, C5, C6, C7, C8A, C8B, C8G, C9, CADM1, CCL1, CCL11, CCL13, CCL17, CCL18, CCL19, CCL20, CCL21, CCL22, CCL25,
CCL27, CCL28, CCL8, CD160, CD1A, CD1B, CD1C, CD1D, CD1E, CD2, CD226, CD55, CD59, CEACAM1, CEBPG, CFH, CLEC12B, CLEC2A, CLU, CORO1A, CR1, CR1L, CRK, CRTAM, CST11,
CTSC, CTSG, CTSH, CX3CR1, CXCL1, CXCL10, CXCL11, CXCL12, CXCL13, CXCL14, CXCL2, CXCL3, CXCL8, CXCL9, CYRIB, DAO, DCD, DEFA1, DEFA1B, DEFA3, DEFA4, DEFA5, DEFA6, DEFB103A, DEFB103B,
DEFB115, DEFB118, DEFB121, DEFB123, DEFB125, DEFB128, DEFB132, DEFB135, DEFB4A, DNASE1, DNASE1L3, ELANE, EMP2, F2, FADD, FCGR1A, FCGR1BP, FCGR2A, FCGR2B, FCGR2C, FCGR3A, FCGR3B, GBP1, GBP2, GBP3,
GBP5, GBP7, GNLY, GRB2, GSDMB, GZMB, H2BC11, H2BC12, HAMP, HAVCR2, HCST, HLA-A, HLA-B, HLA-C, HLA-DRA, HLA-DRB1, HLA-E, HLA-F, HLA-G, HLA-H, HMGN2, HTN1, HTN3, ICAM1, IGHE,
IGHG1, IL12A, IL12B, IL12RB1, IL13, IL21, IL23A, IL23R, IL4, INPP5D, ITGAM, KIF5B, KIR2DL4, KIR3DL1, KLRB1, KLRC1, KLRC2, KLRC3, KLRC4, KLRC4-KLRK1, KLRD1, KLRF2, KLRK1, KNG1, KRT6A,
LAMP1, LCE3A, LCE3B, LCE3C, LEP, LGALS3, LGALS9, LILRB1, LTF, LYST, LYZ, MAPK8, MICA, MPO, MR1, MUC7, NCKAP1L, NCR1, NCR3, NECTIN2, NECTIN4, NFKBIZ, NKG7, NOS2, NPPB,
NTS, PCYOX1L, PF4, PGLYRP1, PGLYRP3, PGLYRP4, PIK3C3, PIK3CB, PIK3R1, PIK3R6, PLEKHM2, PPBP, PRF1, PTPRC, PVR, RAB27A, RAET1E, RAET1G, RAET1L, RASGRP1, RIPK3, RNASE7, RPL30, RPS19, S100A12,
SEMG1, SERPINB4, SERPINB9, SLAMF6, SLAMF7, SLC22A13, SNAP23, SPI1, STAP1, STATH, STX11, STX7, STXBP2, TAC1, TGFB1, TIGIT, TOR2A, TREM1, TUBB, TUBB4B, TYROBP, ULBP1, ULBP2, ULBP3, VAMP7,
VAMP8, VAV1, XCL1

Gene set: GOBP_CELL_KILLING
cell killing
Exact source: GO:0001906
